Organism: Homo sapiens
Source: RegNetwork

Targets (33):
GFER FBP1 ASS1 CUTC FUNDC2 RNF11 PIN4 URM1 IGSF9 FAF1 PIK3CD GTF3C1 SNW1 ELAC2 LPL GNL3 RPA1 TBC1D17 POLDIP2 PJA1 DEAF1 EEF1D MED31 KDM1A POLA2
RADIL OLA1 MYH9 TRIP4 IMMT SNRPB RPLP1 CKAP4

Regulator: ASCC2 (activating signal cointegrator 1 complex subunit 2)
